Relations of Homo sapiens ASPM in curated interaction databases, through Pathway Commons

ASPM interacts with ACTC1 (BioGRID) [PMID 30890647]; ANLN (BioGRID) [PMID 31586073]; ANO3 (IntAct/BioGRID) [PMID 26496610]; AURKA (IntAct/BioGRID) [PMID 28436967, 32989298]; B2M (IntAct) [PMID 28169297]; BMI1 (IntAct) [PMID 34316702]; CALM1 (BioGRID) [PMID 33961781, 35271311]; CALM2 (IntAct/BioGRID) [PMID 28436967, 33961781, 35271311]; CALM3 (BioGRID) [PMID 33961781, 35271311]; CALR (IntAct/BioGRID) [PMID 30021884]; CALU (IntAct/BioGRID) [PMID 26496610]; CCDC83 (IntAct/BioGRID) [PMID 28514442]; CDC16 (IntAct/BioGRID) [PMID 28514442, 33961781]; CDH5 (IntAct/BioGRID) [PMID 28514442, 33961781]; CDK4 (IntAct/BioGRID) [PMID 17353931, 26496610]; CENPB (IntAct/BioGRID) [PMID 26496610]; CEP170P1 (IntAct) [PMID 28436967]; CEP78 (IntAct/BioGRID) [PMID 26496610]; CLUAP1 (BioGRID) [PMID 29615496]; CNKSR1 (IntAct/BioGRID) [PMID 28514442, 33961781]; COPS7B (IntAct/BioGRID) [PMID 28514442, 33961781]; CREB3 (BioGRID) [PMID 33961781]; CRTAC1 (IntAct/BioGRID) [PMID 28514442, 33961781]; CRYZ (IntAct/BioGRID) [PMID 26496610]; CSRNP1 (BioGRID) [PMID 33961781].
ASPM interacts with CUL3 (IntAct/BioGRID) [PMID 21145461, 35563538]; DCTN3 (IntAct) [PMID 28436967]; DKK3 (IntAct/BioGRID) [PMID 28514442, 33961781]; DNAJB5 (BioGRID) [PMID 33957083]; DNAJB6 (BioGRID) [PMID 33957083]; DNAJB7 (BioGRID) [PMID 33957083, 33961781]; DNAJB8 (BioGRID) [PMID 33961781]; DTNBP1 (IntAct/BioGRID) [PMID 26186194, 28514442, 33961781]; EAF1 (BioGRID) [PMID 26186194]; ECT2 (BioGRID) [PMID 31586073]; EGLN3 (BioGRID) [PMID 26972000]; EID1 (IntAct/BioGRID) [PMID 28514442, 33961781]; EIF2B5 (BioGRID) [PMID 33961781]; EIF6 (IntAct) [PMID 17353931]; ELL (IntAct/BioGRID) [PMID 26496610]; ENTR1 (IntAct/BioGRID) [PMID 26496610]; FEZ1 (IntAct/BioGRID) [PMID 28514442, 33961781]; FHIP1B (IntAct) [PMID 34882091]; FOXJ1 (IntAct/BioGRID) [PMID 28514442, 33961781]; FSD2 (BioGRID) [PMID 33961781]; FTL (BioGRID) [PMID 33961781]; FZR1 (BioGRID) [PMID 33306668]; GARRE1 (BioGRID) [PMID 29395067]; GPN3 (BioGRID) [PMID 26186194, 33961781]; GPRASP2 (BioGRID) [PMID 24778252].
ASPM interacts with H2BC11 (IntAct) [PMID 28436967]; H2BC5 (IntAct/BioGRID) [PMID 30021884]; HAUS7 (BioGRID) [PMID 26186194, 33961781]; HERC2 (BioGRID) [PMID 25476789]; HLA-DPA1 (BioGRID) [PMID 26186194]; HSP90B1 (IntAct/BioGRID) [PMID 30021884]; HSPA4 (BioGRID) [PMID 35271311]; IARS2 (IntAct/BioGRID) [PMID 28514442, 33961781]; IFI16 (BioGRID) [PMID 31665637]; INTS4P2 (BioGRID) [PMID 26186194, 28514442, 33961781]; INTU (IntAct/BioGRID) [PMID 28514442]; IPO7 (IntAct/BioGRID) [PMID 26496610, 28436967]; IPO9 (IntAct) [PMID 28436967]; KATNA1 (IntAct) [PMID 28436967]; KATNAL2 (IntAct) [PMID 26929214]; KATNB1 (IntAct) [PMID 26929214, 28436967]; KIF14 (BioGRID) [PMID 31586073]; KIF23 (BioGRID) [PMID 31586073]; KIF2A (IntAct) [PMID 28436967]; KIFC1 (IntAct) [PMID 28436967]; KRT38 (BioGRID) [PMID 33961781]; LIG4 (BioGRID) [PMID 22990118]; LIMS1 (IntAct/BioGRID) [PMID 26496610]; LURAP1 (BioGRID) [PMID 33961781]; LZTS2 (IntAct/BioGRID) [PMID 28514442, 33961781].
ASPM interacts with MAGEA9 (BioGRID) [PMID 33961781]; MAGEA9B (BioGRID) [PMID 33961781]; MAP3K6 (IntAct/BioGRID) [PMID 28514442]; MAPK6 (IntAct/BioGRID) [PMID 26972000, 29426014]; MAPK8IP2 (BioGRID) [PMID 33961781]; MID2 (BioGRID) [PMID 26748699]; MOAP1 (IntAct/BioGRID) [PMID 28514442, 33961781]; MTOR (IntAct/BioGRID) [PMID 26496610]; MXD3 (IntAct/BioGRID) [PMID 28514442, 33961781]; MYC (IntAct/BioGRID) [PMID 21150319, 29467282]; MYL2 (IntAct/BioGRID) [PMID 28514442, 33961781]; MZT2B (IntAct) [PMID 28436967]; NAP1L1 (IntAct/BioGRID) [PMID 26496610, 28436967]; NAP1L4 (IntAct/BioGRID) [PMID 26496610, 28436967]; NCAPH2 (IntAct/BioGRID) [PMID 28514442, 33961781]; NDC80 (BioGRID) [PMID 34079125]; NEUROG3 (IntAct/BioGRID) [PMID 28514442, 33961781]; NPM1 (IntAct/BioGRID) [PMID 30021884]; NUMA1 (IntAct/BioGRID) [PMID 26496610]; ODAD1 (BioGRID) [PMID 33961781]; OS9 (IntAct/BioGRID) [PMID 28514442]; PACS2 (IntAct/BioGRID) [PMID 26496610]; PER2 (BioGRID) [PMID 33961781]; PEX19 (IntAct/BioGRID) [PMID 26186194, 28514442, 33961781]; PHLPP1 (BioGRID) [PMID 33397691].
ASPM interacts with PIPSL (BioGRID) [PMID 33961781]; PLK1 (HPRD) [PMID 11283617]; PNMA2 (BioGRID) [PMID 33961781]; PPP1CA (BioGRID) [PMID 29764992]; PPP2R1A (IntAct) [PMID 28436967]; PPP6R2 (IntAct/BioGRID) [PMID 28514442, 33961781]; PRKAA1 (IntAct/BioGRID) [PMID 26496610]; PRPF4 (BioGRID) [PMID 33961781]; PSMA3 (BioGRID) [PMID 35271311]; PSMC5 (BioGRID) [PMID 35271311]; PSMD8 (BioGRID) [PMID 26344197]; RARA (BioGRID) [PMID 30021884]; RCN1 (IntAct/BioGRID) [PMID 26496610]; RCN2 (IntAct/BioGRID) [PMID 26496610, 28436967]; RPP38 (IntAct/BioGRID) [PMID 26496610]; RSPH6A (BioGRID) [PMID 33961781]; SKAP1 (IntAct/BioGRID) [PMID 26186194, 28514442, 33961781]; SLC25A10 (BioGRID) [PMID 26496610]; SMYD2 (IntAct) [PMID 17353931]; SNX7 (BioGRID) [PMID 26186194]; SPC24 (IntAct/BioGRID) [PMID 26186194, 28514442, 33961781]; SSR3 (IntAct/BioGRID) [PMID 26496610]; STIL (BioGRID) [PMID 34079125]; STK32C (BioGRID) [PMID 33961781]; STUB1 (IntAct) [PMID 28436967].
ASPM interacts with TENT5A (BioGRID) [PMID 33961781]; TEX13A (IntAct/BioGRID) [PMID 28514442, 33961781]; THAP7 (BioGRID) [PMID 26186194]; TP53 (BioGRID) [PMID 20308539, 32807901]; TP53INP1 (IntAct/BioGRID) [PMID 28514442, 33961781]; TP63 (BioGRID) [PMID 20308539]; TP73 (BioGRID) [PMID 20308539]; TRAFD1 (IntAct/BioGRID) [PMID 28436967, 28514442, 33961781]; TRIM36 (BioGRID) [PMID 34079125]; TRIM52 (BioGRID) [PMID 33961781]; TRIM66 (BioGRID) [PMID 31753913]; TSGA10IP (BioGRID) [PMID 33961781]; TUBA1B (BioGRID) [PMID 26496610]; TUBA1C (IntAct) [PMID 26496610]; TUBG1 (IntAct) [PMID 28436967]; TUBGCP2 (IntAct) [PMID 28436967]; TUBGCP3 (IntAct) [PMID 28436967]; TUBGCP4 (IntAct) [PMID 28436967]; TUBGCP5 (IntAct/BioGRID) [PMID 28436967, 28514442, 33961781]; TUBGCP6 (IntAct) [PMID 28436967]; UBE3A (BioGRID) [PMID 21633703]; USP7 (BioGRID) [PMID 36243803]; VCP (IntAct) [PMID 28436967]; WDR62 (IntAct) [PMID 28436967]; ZCCHC10 (BioGRID) [PMID 33961781].
ASPM interacts with ZNF333 (IntAct/BioGRID) [PMID 28514442]; ZNF460 (BioGRID) [PMID 33961781]; ZUP1 (BioGRID) [PMID 29563501].